hsa-miR-3927
Homo sapiens, Harmonizome dataset TargetScan Predicted Conserved microRNA Targets

Link: http://www.targetscan.org/cgi-bin/targetscan/vert_70/targetscan.cgi?mirg=hsa-miR-3927
Set type: microRNA
Association: target gene-microRNA associations predicted using conserved miRNA seed sequences
Measurement: association by computational motif search

Genes (381):
ELMO2 SLC9A6 NXPE3 ARPP19 REPIN1 SMAD6 NAP1L1 SEPTIN7 SAMD8 TGFB1I1 MINAR1 E2F7 SGCB AHR KLHL15 ZBTB26 CLDN22 FBXO27 NAPB DORIP1 GNB4 DNA2 ZDHHC21 C9orf40 RAPGEF5
MCCC2 COPS3 FOS UGCG USP38 MAP3K21 ACVR2B CLP1 CCDC25 CEP135 KLHL31 KCNK2 SLC25A27 RASGRP1 RFX1 RPGRIP1L TSPAN5 RDH10 MED1 HOXA9 AURKB SMARCAD1 ZNF474 THAP9 ILF3
ACVR1C HIF1AN TRIM71 COIL CHSY1 SLC20A1 SCRT1 E2F5 IQCB1 RHEB RNF38 ADAMTS8 GNG5 TXLNG HOXB7 MYBL1 TGFBR1 PRDM2 GNPTAB ELP1 SLC43A1 LPCAT3 STK40 QTMAN GDF6
CDKAL1 KCNJ6 EIF4G2 ST8SIA1 UBN2 PGRMC1 ZNF322 BZW1 CTBP1 ARID3B DNAJA2 BACH2 CRCT1 FIGNL2 RAMAC HSPA4L BIN3 CAP1 CSDE1 HTR1E ATPAF1 NME6 GATM DPH3 UBAP2L
STX3 LIN28B GGA3 HAND1 HMGA2 CPEB3 FNDC3A ACTC1 RFX6 ERCC6 ZBTB5 FAM168B INTS6L TTLL4 NR2C2 MAPK6 CDH23 LHX1 RAB11FIP4 ZCCHC3 IFFO2 HOXD1 TRIM41 C3orf52 CCDC47
RNF20 TBC1D30 FIGN POU4F1 ARFIP2 ZFYVE26 YIPF5 AFF2 PXT1 TET2 HOXA5 PTPN12 DNAJC30 CPEB1 SIM2 GJC1 SLC10A7 STIMATE LY75-CD302 SPRYD4 UTRN CD302 SOWAHA TBKBP1 LPGAT1
RBMS1 DCDC2 RALBP1 PDPR CCNY PLEKHG6 ALDH1L2 MAPK10 SEMA3A KCTD16 FLI1 WIPF1 OSBPL3 LRP1B VSNL1 CPA4 LRRTM3 PIK3AP1 ZBTB34 DMD IGFBP3 PRSS22 CLDN12 SLC5A6 PRTG
RAD23B APBB3 NUP98 BZW2 HOXC8 GALNT15 HOMER2 PLEKHH1 ITGB8 FGD6 GLRX NXT2 GSPT1 NANP DIP2A PEX11B MYO1H DHX57 RGS16 NOL4L NPHP3 NRXN1 KCTD21 ALG10B DDX19B
ZNF704 KLHL14 DDX19A BEGAIN NIPA1 CCDC141 PHOSPHO2-KLHL23 KLHL23 CASK TARBP2 EDN1 PALD1 TAFA5 PTPRG HOXB6 NOVA1 PBX2 GATA6 NHLRC3 ZNF641 NDST2 PDPK1 ARHGAP29 MFSD8 HOXA7
SLC4A4 CELF2 FAS MDM4 TNFSF9 LIMK2 TMPPE ARL4D ZBTB9 IGF1R SBNO1 IGF2BP1 KLHDC8B GANAB ZFHX4 ENTPD7 FRMPD4 SMUG1 CDCA8 FBXO32 RUFY3 EYA4 DLST KMT5A LIMD2
SNTB2 LPP CEMIP KREMEN1 E2F6 FOXP2 CLCN5 CLASP2 SLF2 SDK1 SP8 KLF9 ZNF512B GXYLT1 DYRK1A YOD1 ABCC10 IGDCC3 CCDC71L RAB22A ADRB1 ADRB3 ABL1 GPR26 DLGAP2
ZSWIM5 TMEM121B BCL11A GRK3 SESTD1 ETNK2 CERCAM PDE12 E2F2 NPAS3 TIMM17B CDK14 STRN RIMOC1 DIXDC1 AMER3 ZNF697 HTR1D NLK MATCAP1 HTR2C CBX5 PRKCA CDKN1A PBX1
PPP1R15B ITGB3 SEMA3F KATNAL1 GPCPD1 EDEM3 FGF14 NHS IGF1 SNN ARHGAP20 HPCAL4 ADAMTS15 ULK2 MAPKBP1 CCDC85C MAP3K2 TMEM135 ERCC4 PLXNA4 CRY2 FAXC DNAJC27 SLAMF6 HELZ
PDGFB PLD3 EFHD2 DCP1A KCNC4 MDFI CACFD1 HDLBP MIB1 RAB40C TMED5 CDK19 IL6ST CCNT2 RASL10B ZNF275 SNX30 LRRC8B SPRED1 PLAGL2 KCNC1 ZNF710 IFNLR1 LRRC20 PCGF3
MTDH KLHDC10 ERBB4 SYNJ2BP HIC2 SLC30A7 CBL ETNK1 ZNF148 RAB15 IRGQ C1GALT1 SMAD2 INSR KLF8 CUX1 ZNF362 CBFA2T3 RUNX1T1 KIAA1549 ASPNAT RBMS2 EOGT SAMD12 PGM2L1
AAK1 NYNRIN DIPK2B ALPK3 PITPNM3 SOCS7
